Transcription factor: ALX1 (ALX homeobox 1)
Species: Homo sapiens
Database: ChEA3 tissue library, innate immunity
Content: genes co-expressed with the factor in samples of this tissue

Co-expressed genes (300):
DNAJA1P6, AC017104.4, AP000648.6, GHC-602D8.2, TRIM64, OIT3, KRT8P11, METTL21C, RP11-313I2.7, OLFM5P, PLA2G12B, COX11P1, ANKRD26P1, MORF4L1P4, TEKT1, MAGEA6, CDY18P, KRT18P17, UCP1, EVPLL, RP11-407N17.2, IRS4, RP11-358N4.6, SOST, AC226150.3,
ZKSCAN8P2, POU1F1, NPIPB7, HOXC13, HSFY3P, OR2E1P, MYH4, AQP10, MYH2, SOCS5P3, PCDH19, RNASEH1P1, ALKAL1, AP001331.1, SEPTIN14P12, BHLHA15, ESX1, VDAC2P4, IL31, ERAS, OVOL3, RPS15AP36, RP11-326L17.1, RPL23AP80, CEP162,
AMPD1, BSPH1, SSXP10, KRT19P3, DADB-110M10.7, XXBAC-BPG32J3.19, RPSAP44, WIF1, RP11-50D9.4, WASHC2A, RP11-407N17.3, VN1R90P, SLC25A52, ATF4P3, WASHC2C, TRIM64EP, LGR5, FNDC7, HSD11B2, IMPG1, CTB-134H23.2, NAALAD2, SNAPC1, TUFT1, GRIN2C,
MYH1, TPRX2, ODF4, TRIM75, MRPS31P2, PAPOLB, SRD5A2, ANKRD31, GET4, TNFRSF10D, PLK5, RP11-730A19.7, NPY1R, PTP4A2P1, HNRNPCP1, CTD-2278I10.6, CTD-2666L21.1, TPTE2, CCDC144NL, AC018804.6, RP11-131O15.2, HMGB1P20, BAAT, RP11-857B24.2, GAST,
RP11-104H15.12, OOSP1, GPRC5C, OR7E122P, WNT11, PCF11, ELOVL4, C20orf202, PIWIL2, HSPA4, GOLGA6A, PYY, IL25, CYP2U1, OR6E1P, MAP3K19, AC010731.4, RP11-35N6.6, CREBRF, CFAP20, CAMSAP3, TGM4, LATS2, ADAMTS20, IQCJ-SCHIP1,
FGF2, OR5AU1, TTC41P, RP11-241I20.4, PWWP3B, GOLGA6B, SPDYA, DNAJA1, YTHDF3, FOXD1, GAGE10, GPR62, BEST2, RP11-69M1.4, HSPH1, CFAP53, OPALIN, KLHL15, AC006486.9, JPH1, GABRR2, SAGE4P, SLC25A20P1, SOX3, AFF4,
RRAGC, RP11-849F2.7, SNX16, OR52B6, CUL3, FGF18, TLX2, RP11-46D6.5, YTHDF1, RP11-564C4.4, CTRB2, C2orf66, UBQLNL, LIN52, CFAP210, SNIP1, THAP1, ZNF721, NPIPB6, HSP90AB2P, BTN1A1, TINCR, STAG1, DAMA-236L13.19, RP13-33H18.1,
CDKL4, PKD1L3, FGF21, KRTAP5-1, ARL5AP3, NUTM2F, TUBB8, ENTPD3, VSX2, ATF4P4, TACR3, GDF9, ZBTB11, EFNA2, MEX3C, HSPA6, RP4-791K14.2, PUM1, LMTK2, GLYR1, DLX2, FOXJ1, PDHA2, MAGEB17, PPM1D,
RPE65, TMPRSS9, RP11-2C24.5, IKZF5, NOAZFP, EDA2R, KRT18P19, SPPL3, POLR2A, GJC2, RP11-734C14.2, BPTF, GUCY2C, RP11-29H23.5, GAL3ST1, RAI2, RRN3, RSRC2, SDE2, RMND5A, NPAS4, ZC3H18, KRT18P4, SIRT4, GOLGA6L17P,
YBX1P2, PLD6, OVGP1, RAB21, CMYA5, PDZD2, RIOK3, ZNF322, C1orf116, NPPC, INTS2, SLC25A31, MKRN3, KCTD8, DNAH10, GRTP1, ATP6V1C1, ZBTB2, NPIPB9, NR2E1, RP11-428P16.2, VXN, BEND3P3, EIF3A, LVRN,
PP2D1, PRDM13, RRP15, RPL5P24, CLDN2, PCDHAC1, PCDHA13, TOGARAM1, FOXD4, SUPV3L1, MRPS15P1, TTC36, AC073052.1, METAP2, GABRE, HELQ, SIRT1, TOP1, RP11-296L22.7, FNIP1, TAF3, RLF, LRRC37B, USP30, NLRP9,
ARSH, YTHDC1, RNFT1P3, CKAP2P1, RP11-589C21.2, ZNF887P, XKR6, RP11-462D18.2, SCAND3, PLK2, HAO2, PCDHA7, FAM222A, CTD-2060C23.1, TRA2A, LNP1, PSPC1, CIART, AC016831.5, DNAJC27, RP11-599B13.9, TPRX1, SLC6A15, ATG14, RCHY1
